plasma membrane
Homo sapiens, Harmonizome dataset LOCATE Curated Protein Localization Annotations

The membrane surrounding a cell that separates the cell from its external environment. It consists of a phospholipid bilayer and associated proteins. (Gene Ontology, GO_0005886)

Link: http://locate.imb.uq.edu.au/searchpages/HumanGO:0005886.shtml
Set type: cellular component
Association: protein-cellular component associations from low-throughput or high-throughput protein localization assays
Measurement: association by data aggregation

Genes (2519):
A4GALT, ABCA1, ABCA12, ABCA13, ABCA7, ABCB1, ABCB11, ABCB4, ABCB5, ABCC1, ABCC10, ABCC2, ABCC3, ABCC4, ABCC5, ABCC6, ABCC8, ABCC9, ABCE1, ABCG1, ABCG2, ABCG5, ABCG8, ABRA, ACE,
ACE2, ACHE, ACKR1, ACKR2, ACSL6, ACTB, ACTL6A, ACVR1B, ACVR2A, ACVR2B, ACVRL1, ADAM10, ADAM11, ADAM12, ADAM15, ADAM17, ADAM18, ADAM19, ADAM2, ADAM21, ADAM22, ADAM28, ADAM29, ADAM33, ADAM7,
ADAM8, ADAM9, ADAP1, ADAP2, ADCY1, ADCY2, ADCY3, ADCY4, ADCY5, ADCY6, ADCY7, ADCY8, ADCY9, ADCYAP1R1, ADD1, ADD3, ADGRA2, ADGRA3, ADGRB1, ADGRB2, ADGRB3, ADGRE1, ADGRE2, ADGRE3, ADGRE5,
ADGRF5, ADGRG1, ADGRG2, ADGRL1, ADGRL2, ADGRL3, ADGRL4, ADI1, ADIPOR1, ADIPOR2, ADORA1, ADORA2A, ADORA2B, ADORA3, ADRA1B, ADRA1D, ADRA2B, ADRB1, ADRB2, ADRB3, ADRM1, AFAP1, AFDN, AGER, AGTR1,
AGTR2, AHCYL1, AHNAK, AJAP1, AJUBA, AK1, AKAP12, AKAP13, AKAP17A, AKAP5, AKAP7, AKR1A1, AKT1, AKT2, AKT3, AKTIP, ALCAM, ALG10, ALG10B, ALK, ALOX15, ALOX15B, ALOX5AP, ALPI, ALPL,
AMHR2, AMIGO2, AMOT, AMOTL1, ANK1, ANK2, ANK3, ANKH, ANKRA2, ANKRD20A3P, ANPEP, ANTXR1, ANTXR2, ANXA1, ANXA13, ANXA2, ANXA5, ANXA6, ANXA7, ANXA8, AP1G1, AP2A1, AP2A2, AP2B1, AP2M1,
AP2S1, AP3B1, APBA3, APBB1, APC, APLNR, APLP1, APOM, APP, AQP1, AQP10, AQP2, AQP3, AQP4, AQP5, AQP6, AQP7P2, AQP8, AQP9, ARAP3, AREG, ARF1, ARF4, ARF5, ARF6,
ARFRP1, ARHGAP24, ARHGAP33, ARHGAP45, ARHGAP5, ARHGEF1, ARHGEF12, ARHGEF9, ARL6IP1, ARL6IP5, ARMCX2, ARPC1B, ARR3, ARRB1, ARRB2, ART1, ART3, ART4, ARVCF, ASAH2, ASAP2, ASGR1, ASGR2, ASH1L, ASIC2,
ASIC3, ASPSCR1, ASTN1, ATP10A, ATP10B, ATP10D, ATP11B, ATP12A, ATP13A4, ATP1A1, ATP1A2, ATP1A3, ATP1A4, ATP1B1, ATP1B2, ATP1B3, ATP2B1, ATP2B2, ATP2B3, ATP2B4, ATP4A, ATP4B, ATP5F1B, ATP5IF1, ATP6AP1,
ATP6AP2, ATP6V0A4, ATP6V0C, ATP6V0E1, ATP6V1A, ATP6V1E1, ATP6V1G3, ATP7A, ATP7B, ATP8B2, ATRN, ATRNL1, AVPR1A, AVPR1B, AVPR2, AXIN1, AXL, AZU1, B3GALNT1, B4GALNT2, B4GALT1, BACE1, BACE2, BAMBI, BASP1,
BCAM, BCAN, BCAR1, BCL2L10, BDKRB1, BDKRB2, BEST1, BFSP1, BFSP2, BIN1, BLNK, BLOC1S6, BMPR1A, BMPR1B, BMPR2, BMS1P9, BNIP3, BRS3, BSCL2, BSG, BSND, BST1, BTC, BTK, BTLA,
C16orf54, C1GALT1C1, C1QBP, C1QTNF1, C3AR1, CA12, CA14, CA2, CA9, CABP1, CACNA1B, CACNA1C, CACNA1H, CACNA1I, CACNA2D1, CACNA2D2, CACNA2D3, CACNA2D4, CACNB1, CACNB2, CACNG1, CACNG2, CACNG3, CACNG4, CACNG5,
CACNG6, CACNG7, CACNG8, CADM2, CADM3, CADPS, CADPS2, CALCR, CALD1, CALM1, CALML3, CALY, CAMK1G, CAMKV, CANX, CAPN1, CAPN10, CAPN2, CAPRIN1, CARD10, CARD11, CASK, CASR, CAV1, CAV2,
CAV3, CAVIN2, CBL, CCDC70, CCDC8, CCDC88A, CCKAR, CCKBR, CCL26, CCN1, CCNB1, CCR1, CCR10, CCR3, CCR4, CCR5, CCR6, CCR7, CCR8, CCR9, CD151, CD160, CD163, CD163L1, CD180,
CD19, CD1A, CD1B, CD1C, CD2, CD200, CD200R1, CD207, CD209, CD22, CD226, CD24, CD247, CD24P4, CD27, CD274, CD276, CD28, CD300A, CD300E, CD302, CD320, CD34, CD36, CD37,
CD38, CD3E, CD3G, CD4, CD40, CD44, CD46, CD47, CD48, CD5, CD52, CD53, CD58, CD59, CD6, CD63, CD68, CD69, CD7, CD70, CD72, CD74, CD79A, CD79B, CD80,
CD81, CD82, CD83, CD84, CD86, CD8A, CD8B, CD9, CD93, CD96, CD99L2, CDC42, CDC42EP1, CDC42EP2, CDC42SE1, CDC42SE2, CDCP1, CDH1, CDH10, CDH12, CDH13, CDH15, CDH16, CDH17, CDH18,
CDH19, CDH2, CDH20, CDH22, CDH23, CDH24, CDH26, CDH3, CDH4, CDH5, CDH6, CDH7, CDH8, CDH9, CDHR1, CDHR2, CDHR5, CDON, CDR1, CDSN, CEACAM1, CEACAM4, CEACAM6, CELSR1, CELSR2,
CELSR3, CERK, CERT1, CFC1, CFL1, CFTR, CHIC2, CHL1, CHN1, CHN2, CHODL, CHP1, CHRM1, CHRM2, CHRM3, CHRM4, CHRM5, CHRNA1, CHRNA2, CHRNA3, CHRNA4, CHRNA5, CHRNA7, CHRNB1, CHRNB2,
CHRNB3, CHRNB4, CHRNE, CHRNG, CHST7, CHUK, CLC, CLCA1, CLCA2, CLCN1, CLCN3, CLCN4, CLCN5, CLCN6, CLCN7, CLCNKB, CLDN1, CLDN11, CLDN12, CLDN14, CLDN15, CLDN16, CLDN17, CLDN18, CLDN2,
CLDN3, CLDN4, CLDN5, CLDN6, CLDN7, CLDN8, CLDN9, CLEC12A, CLEC1A, CLEC1B, CLEC2B, CLEC4A, CLEC4D, CLEC4E, CLEC4F, CLEC4G, CLEC5A, CLEC6A, CLIC2, CLIC4, CLIC5, CLMP, CLN3, CLN6, CLN8,
CLSTN1, CLSTN2, CLSTN3, CLTA, CLTB, CLTC, CMTM2, CMTM6, CMTM8, CNGA1, CNGA2, CNGA4, CNGB3, CNKSR2, CNNM1, CNP, CNR1, CNR2, CNTFR, CNTN1, CNTN2, CNTN4, CNTNAP1, CNTNAP2, CNTNAP3,
COL13A1, COL17A1, COLEC12, COPS5, CORIN, CORO2B, CP, CPD, CPM, CPNE6, CR1, CR2, CRB2, CRELD1, CRHBP, CRHR1, CRHR2, CRIM1, CRK, CRLF2, CRTAP, CSF1, CSF2RB, CSF3R, CSK,
CSNK1D, CSNK1G2, CSNK2A1, CSPG4, CTAG2, CTLA4, CTNNA1, CTNNA3, CTNNB1, CTNND2, CTNS, CTSB, CTSE, CTSG, CTSS, CTTN, CUBN, CUL5, CUTA, CX3CL1, CX3CR1, CXADR, CXCL16, CXCR1, CXCR4,
CXCR5, CYB5R3, CYBA, CYSLTR1, CYSLTR2, CYTH1, CYTH2, CYTH3, DAB1, DAPK1, DAPP1, DBN1, DCBLD2, DCC, DCHS1, DCHS2, DCLK1, DCT, DDI2, DDR1, DGCR2, DGKA, DGKB, DGKD, DGKG,
DGKQ, DGKZ, DHCR24, DHX36, DIRAS1, DIRAS2, DIRAS3, DISP1, DLG2, DLG3, DLG4, DLGAP4, DLK1, DLL1, DLL3, DLL4, DLST, DMBT1, DMTN, DNAJA4, DNAJC5, DNER, DNM3, DOCK1, DOCK2,
DOCK4, DOCK8, DOCK9, DOK1, DOK2, DOK6, DPM3, DPP10, DPP6, DRD1, DRD2, DRD3, DRD5, DRICH1, DRP2, DSC1, DSC2, DSC3, DSCAM, DSG1, DSG2, DSG3, DSG4, DSP, DST,
DUOX1, DUOX2, DUOXA1, DUSP15, DVL1, DYNC1H1, EBI3, EDAR, EDNRB, EFNA1, EFNA2, EFNA3, EFNA4, EFNA5, EFNB1, EFNB2, EFNB3, EGF, EGFR, EHD1, EIF2B1, EIF2D, ELANE, ELF5, ELMO1,
ELMO2, ELOVL4, EMB, EMCN, EMD, EMSY, EN1, EN2, ENAH, ENG, ENO2, ENOX2, ENPP1, ENPP2, ENTPD1, ENTPD2, ENTPD3, EPB41, EPB41L1, EPB41L2, EPB41L3, EPB42, EPCAM, EPGN, EPHA2,
EPHA3, EPHA4, EPHA7, EPHA8, EPHB1, EPHB2, EPHB3, EPHB4, EPHB6, EPM2A, EPN1, EPOR, EPS15, EPS8, ERAP1, ERBB2, ERBB3, ERBB4, ERBIN, EREG, ERG28, ERLIN1, ERVW-1, ESPN, ESYT1,
EVL, EWSR1, EXOC2, EXOC3, EXOC4, EXOC7, EXOC8, EXOG, EXTL3, EZR, F11, F11R, F2R, F2RL1, F3, F5, FAAH, FADD, FAIM2, FAM234A, FAS, FAT1, FCAMR, FCAR, FCER1A,
FCER2, FCGR2A, FCGR2B, FCGR3A, FCGRT, FCRL2, FERMT2, FEZ1, FFAR1, FGD1, FGF2, FGFR1, FGFR2, FGFR3, FGFR4, FGFRL1, FHIT, FHL3, FIP1L1, FIS1, FLOT1, FLRT1, FLRT2, FLRT3, FLT1,
FLT3, FLT3LG, FLVCR1, FLVCR2, FMN1, FNDC4, FNDC5, FOLH1, FOLR1, FOLR3, FPR1, FRS2, FRS3, FRZB, FSCN1, FSHR, FURIN, FUT4, FUT5, FUT6, FXYD1, FXYD2, FXYD3, FXYD5, FXYD6-FXYD2,
FYN, FZD1, FZD2, FZD3, FZD7, FZD9, G3BP1, GAB2, GABARAP, GABBR1, GABRA1, GABRA3, GABRA4, GABRA5, GABRB1, GABRD, GABRE, GABRG1, GABRG2, GABRR1, GAK, GALNT8, GALR1, GAP43, GASK1A,
GC, GCC2, GDA, GDAP1, GDE1, GDI2, GEM, GFRA1, GFRA2, GFRA3, GFRA4, GGH, GGT1, GGT5, GGT7, GGTLC2, GHR, GHRHR, GJA1, GJA3, GJA4, GJA5, GJA8, GJB1, GJB2,
GJB4, GJB5, GJB6, GJC1, GJD2, GJD3, GLG1, GLP1R, GLRA2, GLRA3, GLTPD2, GMFB, GMIP, GML, GNA11, GNA12, GNA14, GNA15, GNAI1, GNAI2, GNAI3, GNAL, GNAO1, GNAQ, GNAS,
GNAT1, GNAT2, GNAZ, GNB1, GNB3, GNB4, GNG10, GNG7, GNGT1, GNGT2, GNRHR, GOPC, GP1BA, GP2, GP5, GP9, GPA33, GPBAR1, GPC3, GPC4, GPC5, GPC6, GPER1, GPM6A, GPM6B,
GPNMB, GPR107, GPR12, GPR132, GPR135, GPR137B, GPR143, GPR146, GPR150, GPR155, GPR173, GPR19, GPR25, GPR26, GPR31, GPR34, GPR37, GPR4, GPR42, GPR50, GPR65, GPR68, GPR85, GPRC5A, GPRC5B,
GPRC5D, GPX5, GRB14, GRB2, GRB7, GRIA1, GRIA2, GRIA3, GRID2, GRIK1, GRIK2, GRIK3, GRIK4, GRIK5, GRIN1, GRIN2A, GRIN2B, GRK2, GRK3, GRK4, GRK5, GRK6, GRM1, GRM2, GRM3,
GRM6, GRM7, GRPR, GSTO1, GUCY1B2, GUCY2C, GUCY2D, GYPA, GYPB, GYPC, GYPE, HAS2, HAS3, HAUS1, HBEGF, HCAR3, HCK, HCN1, HCN2, HCN4, HCRTR1, HCST, HDAC11, HDLBP, HEPH,
HFE, HGF, HHATL, HHLA2, HJV, HK1, HLA-A, HLA-B, HLA-C, HLA-DMA, HLA-DMB, HLA-DOA, HLA-DPA1, HLA-DPB1, HLA-DQA1, HLA-DQA2, HLA-DQB1, HLA-DQB2, HLA-DRA, HLA-DRB1, HLA-DRB3, HLA-DRB4, HLA-DRB5, HLA-E, HLA-F,
HLA-G, HMGB1, HMMR, HNRNPM, HPCAL1, HPN, HRAS, HRH1, HRH2, HRH4, HS3ST2, HSPA4, HSPA6, HSPA9, HSPB1, HSPB8, HSPD1, HTR1A, HTR1F, HTR2A, HTR3A, HTR4, HTR5A, HTR7, HTT,
ICAM1, ICAM2, ICAM3, ICAM4, ICAM5, ICOSLG, IDE, IFITM1, IFITM3, IFNAR1, IFNAR2, IFNGR1, IFNGR2, IFNLR1, IFRD1, IGDCC3, IGDCC4, IGF1R, IGF2R, IGFBP7, IGSF1, IGSF11, IGSF3, IGSF6, IGSF8,
IKBKB, IL10RB, IL11RA, IL12RB1, IL13RA2, IL15RA, IL17RA, IL17RC, IL18RAP, IL1A, IL1RAP, IL1RAPL1, IL1RAPL2, IL20RA, IL21R, IL27RA, IL2RA, IL2RB, IL31RA, IL4R, IL5RA, IL6R, IL6ST, IL7R, IL9R,
ILK, INO80B, INPP5A, INPP5B, INPP5J, INPP5K, INSR, INSRR, INVS, IPCEF1, IRAG1, IRAK4, ISLR, ITCH, ITGA1, ITGA10, ITGA11, ITGA2, ITGA2B, ITGA3, ITGA4, ITGA5, ITGA6, ITGA8, ITGA9,
ITGAE, ITGAL, ITGAM, ITGAV, ITGAX, ITGB1, ITGB1BP2, ITGB2, ITGB3, ITGB4, ITGB5, ITGB6, ITGB8, ITM2A, ITPR2, ITPR3, ITPRID2, ITSN1, IVL, JAG1, JAG2, JAM2, JAM3, JPH1, JPH2,
JPH3, JPH4, JTB, KATNAL2, KAZN, KCNA1, KCNA10, KCNA2, KCNA3, KCNA4, KCNA5, KCNA6, KCNB1, KCNB2, KCNC2, KCNC3, KCNC4, KCND2, KCND3, KCNE1, KCNE2, KCNE3, KCNF1, KCNG2, KCNG3,
KCNG4, KCNH1, KCNH2, KCNH3, KCNH8, KCNIP2, KCNIP3, KCNJ1, KCNJ10, KCNJ11, KCNJ12, KCNJ14, KCNJ16, KCNJ4, KCNJ6, KCNJ8, KCNJ9, KCNK1, KCNK13, KCNK2, KCNK5, KCNMB1, KCNMB3, KCNMB4, KCNN1,
KCNN2, KCNN3, KCNN4, KCNQ1, KCNQ2, KCNQ3, KCNQ4, KCNQ5, KCNS2, KCNT2, KCNV1, KCNV2, KDR, KIDINS220, KIF13A, KIF5A, KIR2DL3, KIR2DL4, KIR2DL5A, KIR2DS1, KIR2DS4, KIR3DL3, KIRREL2, KISS1R, KIT,
KITLG, KL, KLHL41, KLRA1P, KLRB1, KLRC1, KLRC4, KLRD1, KLRF1, KLRG1, KLRK1, KRAS, KREMEN1, KREMEN2, KRT1, KRT13, L1CAM, LAD1, LAG3, LAIR1, LALBA, LAMA2, LAMA5, LAMC1, LAMC3,
LAMP1, LAMP2, LANCL2, LAPTM4B, LAT, LBP, LCK, LCP2, LDLR, LDLRAP1, LEPR, LEPROTL1, LETM1, LGALS1, LGALS9, LGR6, LHFPL6, LIFR, LILRA4, LILRA5, LILRA6, LILRB1, LILRB5, LIMCH1, LINGO1,
LINGO2, LIPC, LIPH, LIPI, LMBR1, LMBR1L, LMTK2, LNPEP, LOC102724631, LORICRIN, LPAR2, LPAR3, LPAR5, LPL, LRIG1, LRIG2, LRP1, LRP10, LRP12, LRP1B, LRP6, LRPAP1, LRRC25, LRRN3, LSP1,
LSR, LST1, LTA, LTB, LTB4R, LTBR, LTC4S, LTK, LVRN, LY6E, LY6G5B, LY6G6D, LY6G6F, LY86, LY9, LY96, LYN, LYVE1, M6PR, MADCAM1, MADD, MAEA, MAG, MAGED1, MAGI1,
MAGI3, MAL, MALL, MAMDC2, MAN2A2, MAP1A, MAP1B, MAP2K5, MAP3K3, MAP3K7, MAP4K2, MAPK8IP3, MAPKAP1, MAPT, MARCHF2, MARCKS, MARCKSL1, MARK2, MAST1, MBOAT2, MBP, MC1R, MC2R, MC4R, MC5R,
MCC, MCF2, MCHR1, MCHR2, MCOLN1, MCOLN3, MCUB, MDGA1, MEGF8, MELTF, MEN1, MEP1B, MERTK, MET, METTL17, MFGE8, MFSD6, MGAM, MICB, MIMS1, MIP, MKLN1, MLANA, MLC1, MMD,
MME, MMP14, MMP15, MMP16, MMP17, MMP2, MMP24, MMP25, MMP9, MMRN1, MOG, MPHOSPH9, MPIG6B, MPL, MPP1, MPZ, MPZL2, MR1, MRAP, MRAS, MRC1, MRC2, MRPL28, MRPL47, MRPS15,
MS4A1, MS4A2, MSMO1, MSN, MSR1, MST1R, MTDH, MTMR3, MTNR1A, MTOR, MTUS1, MUC1, MUC13, MUC15, MUC16, MUC4, MUSK, MYLK, MYO10, MYO1B, MYO1C, MYO1G, MYO5C, MYOF, MYPN,
NAALAD2, NAALADL1, NAGPA, NALCN, NBEA, NCAM2, NCF1, NCF2, NCF4, NCKAP1L, NCLN, NCS1, NECTIN2, NECTIN3, NECTIN4, NEDD4, NEDD4L, NEO1, NEU1, NEU3, NEURL1, NF2, NFAM1, NFASC, NGFR,
NHERF2, NINJ2, NIPSNAP2, NKTR, NLGN1, NLGN2, NLGN3, NLGN4X, NLN, NME1-NME2, NME2, NOS1, NOS2, NOS3, NOSTRIN, NOTCH1, NOTCH2, NOTCH3, NOTCH4, NOXO1, NPBWR1, NPBWR2, NPC1, NPC1L1, NPDC1,
NPFFR2, NPHP1, NPHS1, NPHS2, NPR2, NPR3, NPSR1, NPTN, NPTX1, NPTX2, NPTXR, NPY1R, NQO1, NR3C1, NRAS, NRBP1, NRCAM, NRDC, NRG1, NRG3, NRN1, NRP1, NRP2, NRSN2, NRXN1,
NRXN2, NRXN3, NSMAF, NTM, NTNG2, NTRK1, NTRK3, NTSR1, NTSR2, NUCLEOLIN, NUDT16L1, NUMB, NYX, OAS2, OCLN, ODC1, OIP5, OLR1, OMA1, OPALIN, OPCML, OPN1SW, OPN3, OPN4, OPRD1,
OPRK1, OPRM1, OR10A6, OR10G7, OR10J3, OR10V1, OR11A1, OR13C4, OR13D1, OR13H1, OR1D2, OR1E2, OR1F1, OR1G1, OR1M1, OR2A4, OR2C1, OR2G2, OR2H2, OR2K2, OR2T11, OR2T8, OR2Y1, OR3A1, OR3A2,
OR3A3, OR4F6, OR4N2, OR51B4, OR51B6, OR51E1, OR51F2, OR51I1, OR51I2, OR51Q1, OR51S1, OR52A1, OR52A4P, OR52A5, OR52E4, OR52E8, OR52H1, OR52I1, OR52K1, OR52N4, OR52N5, OR56A1, OR5AN1, OR5AR1, OR5B12,
OR5B2, OR5D13, OR5H6, OR6A2, OR6C1, OR6F1, OR6V1, OR7C2, OR7G3, OR8A1, OR9G1, OSBP2, OSBPL3, OSBPL6, OSBPL7, OSCAR, OSMR, OSTM1, OTOA, OTOP1, OXT, OXTR, P2RX1, P2RX2, P2RX3,
P2RX4, P2RX5, P2RX6, P2RX7, P2RY1, P2RY11, P2RY12, P2RY2, P2RY4, P2RY8, PAFAH2, PAG1, PAK1, PAK6, PALM, PALM2AKAP2, PALS1, PALS2, PAM, PANX1, PANX3, PAPPA, PAQR7, PARD3B, PARD6B,
PARVA, PARVG, PATE1, PATJ, PCDH1, PCDH10, PCDH11X, PCDH11Y, PCDH12, PCDH15, PCDH18, PCDH7, PCDH8, PCDH9, PCDHA10, PCDHA11, PCDHA2, PCDHA4, PCDHA6, PCDHA9, PCDHAC1, PCDHB14, PCDHB16, PCDHB5, PCDHB7,
PCDHB8, PCDHGA11, PCDHGA7, PCDHGC3, PDCD1, PDCD1LG2, PDE3A, PDE4A, PDE6B, PDGFRA, PDGFRL, PDIA3, PDIA4, PDLIM5, PDPK1, PDPN, PDXDC1, PDZK1, PEBP1, PEBP4, PECAM1, PEMT, PERP, PGAP3, PGAP6,
PGM5, PGRMC2, PHB1, PHEX, PHKA1, PI4K2B, PI4KB, PICALM, PIK3C2B, PIK3C2G, PIK3CG, PIK3R1, PIK3R5, PIKFYVE, PILRA, PILRB, PIP4K2B, PIP5K1A, PIP5K1C, PKD1, PKD1L1, PKD1L2, PKD2, PKD2L1, PKD2L2,
PKDREJ, PKHD1, PKHD1L1, PKN1, PKP2, PKP3, PKP4, PLA2G2F, PLA2G5, PLA2R1, PLAU, PLAUR, PLCB1, PLCD1, PLCD3, PLCD4, PLCE1, PLCL2, PLD2, PLEK2, PLEKHA1, PLEKHO1, PLIN2, PLK3, PLLP,
PLP1, PLPP1, PLPP2, PLPPR1, PLPPR4, PLVAP, PLXNA1, PLXNA2, PLXNA3, PLXNB1, PLXNB2, PLXNB3, PMP2, PMP22, PNN, PON1, PON2, POR, POTEE, POTEG, PPFIA1, PPFIA2, PPFIA3, PPFIBP1, PPHLN1,
PPIB, PPIL2, PPL, PPP1R16B, PPP1R9B, PPP2R2B, PRDX2, PREX1, PREX2, PRIMA1, PRKCB, PRKCD, PRKCG, PRKCH, PRKCI, PRKCQ, PRKD1, PRKD2, PRKD3, PRKG2, PRKN, PRLHR, PRLR, PRNP, PROCR,
PRODH2, PROM1, PROM2, PRRG2, PRRG3, PRSS21, PRSS8, PRTN3, PSAP, PSCA, PSD4, PSEN1, PSKH1, PSMG1, PSTPIP1, PTAFR, PTCH1, PTCH2, PTEN, PTGDR, PTGER2, PTGER3, PTGER4, PTGFR, PTGFRN,
PTGIS, PTGS2, PTK7, PTP4A2, PTP4A3, PTPN11, PTPN13, PTPN22, PTPN3, PTPN4, PTPN7, PTPRA, PTPRB, PTPRC, PTPRCAP, PTPRD, PTPRE, PTPRF, PTPRG, PTPRJ, PTPRK, PTPRM, PTPRN, PTPRN2, PTPRO,
PTPRR, PTPRS, PTPRT, PTPRU, PTPRZ1, PVR, PWWP2B, QSOX2, RAB11B, RAB11FIP1, RAB11FIP2, RAB11FIP3, RAB11FIP5, RAB18, RAB23, RAB27A, RAB27B, RAB31, RAB3B, RAB3C, RAB3D, RAB4A, RAB5A, RAB5B, RAB6A,
RAB8A, RAB8B, RAC2, RAF1, RALA, RALBP1, RALGDS, RALGPS2, RAMP1, RAMP2, RAMP3, RAP1A, RAP1B, RAP1GAP, RAP2B, RAPSN, RASA1, RASA4, RASD2, RASGRF1, RASGRF2, RASGRP2, RASGRP3, RASGRP4, RC3H2,
RDH12, RDH8, RDX, RECK, RET, RFNG, RFTN1, RGL3, RGL4, RGMA, RGMB, RGS1, RGS10, RGS14, RGS16, RGS20, RGS3, RGS4, RGS5, RGS7, RGS8, RHBDL1, RHCE, RHCG, RHD,
RHEB, RHO, RHOA, RHOB, RHOC, RHOF, RHOG, RHOJ, RHOQ, RIC8A, RIMS2, RIN1, RIPOR2, RIT1, RIT2, RNASE2, RNF139, RNF144B, RNF32, RNF5, RO60, ROBO1, ROBO4, ROR1, ROR2,
ROS1, RRAGA, RRAS2, RRH, RTN4, RTN4R, RTN4RL1, RTP1, RTP4, RUFY1, RUSC1, RUVBL1, RXFP2, RXFP3, RXFP4, S100A10, S100A14, S100A7, S100A8, S100P, S1PR1, S1PR2, S1PR3, S1PR4, S1PR5,
SCAMP1, SCAMP2, SCAMP3, SCARB2, SCARF1, SCFD1, SCG5, SCGN, SCIN, SCN10A, SCN11A, SCN1A, SCN1B, SCN2A, SCN2B, SCN3A, SCN3B, SCN4A, SCN5A, SCN7A, SCNN1A, SCNN1B, SCNN1D, SCNN1G, SCP2,
SCRIB, SCUBE1, SCUBE3, SCYL3, SDC1, SDC2, SDC3, SDC4, SDCBP, SDK1, SDK2, SECTM1, SELE, SELENBP1, SELL, SELP, SELPLG, SEMA4A, SEMA4B, SEMA4C, SEMA4F, SEMA6A, SEMA6C, SEMA6D, SEMA7A,
SEPTIN2, SEPTIN3, SEPTIN5, SERINC1, SERINC3, SERPINA5, SERPINB5, SERPINH1, SEZ6L2, SFRP4, SFTPC, SGCA, SGCB, SGCD, SGCE, SGCG, SGCZ, SGK1, SGMS1, SGMS2, SGPL1, SGSM3, SH3BGRL3, SH3KBP1, SHANK1,
SHC1, SHROOM3, SIGIRR, SIGLEC1, SIGLEC11, SIGLEC15, SIGLEC6, SIGMAR1, SIRPA, SIRPB1, SIRPG, SIT1, SKAP1, SLA, SLA2, SLAMF1, SLAMF6, SLAMF7, SLC10A1, SLC12A1, SLC12A2, SLC12A4, SLC12A5, SLC12A6, SLC12A7,
SLC12A8, SLC12A9, SLC13A5, SLC14A1, SLC14A2, SLC15A1, SLC16A1, SLC16A10, SLC16A2, SLC16A3, SLC16A4, SLC16A5, SLC16A8, SLC17A3, SLC17A4, SLC17A5, SLC18A1, SLC18A2, SLC19A1, SLC19A2, SLC19A3, SLC1A1, SLC1A2, SLC1A3, SLC1A6,
SLC20A2, SLC22A12, SLC22A13, SLC22A14, SLC22A16, SLC22A3, SLC22A6, SLC22A7, SLC22A9, SLC23A1, SLC23A2, SLC24A1, SLC24A2, SLC24A4, SLC26A1, SLC26A11, SLC26A2, SLC26A4, SLC26A5, SLC26A6, SLC26A7, SLC26A8, SLC27A1, SLC28A1, SLC28A2,
SLC29A1, SLC29A2, SLC29A4, SLC2A11, SLC2A12, SLC2A13, SLC2A2, SLC2A3, SLC2A4, SLC2A5, SLC2A6, SLC2A8, SLC2A9, SLC30A4, SLC30A5, SLC30A8, SLC31A1, SLC34A2, SLC35B1, SLC36A1, SLC37A4, SLC38A1, SLC38A2, SLC38A3, SLC38A4,
SLC39A1, SLC39A14, SLC39A2, SLC39A3, SLC39A6, SLC39A7, SLC3A1, SLC3A2, SLC40A1, SLC44A4, SLC45A2, SLC46A2, SLC49A4, SLC4A10, SLC4A3, SLC4A4, SLC4A5, SLC4A7, SLC4A8, SLC51B, SLC52A1, SLC5A1, SLC5A2, SLC5A3, SLC5A4,
SLC5A6, SLC5A7, SLC60A2, SLC67A1, SLC6A11, SLC6A12, SLC6A13, SLC6A14, SLC6A15, SLC6A16, SLC6A18, SLC6A19, SLC6A2, SLC6A20, SLC6A3, SLC6A4, SLC6A6, SLC6A7, SLC6A8, SLC6A9, SLC7A1, SLC7A10, SLC7A11, SLC7A13, SLC7A2,
SLC7A4, SLC7A7, SLC7A8, SLC8A1, SLC8A2, SLC8A3, SLC8B1, SLC9A1, SLC9A2, SLC9A3, SLC9A5, SLC9A6, SLC9A8, SLCO1A2, SLCO1B1, SLCO1B3, SLCO1C1, SLCO3A1, SLCO4A1, SLCO4C1, SLIT2, SLIT3, SLITRK1, SLITRK3, SLITRK5,
SLMAP, SMAD7, SMPD1, SMPD2, SNAP23, SNAP25, SNAP29, SNAP91, SNPH, SNX1, SNX15, SNX2, SNX5, SNX9, SOCS7, SOD3, SON, SORBS2, SORBS3, SORCS1, SORCS2, SORCS3, SORD, SORT1, SPAG1,
SPAG9, SPAM1, SPATA31H1, SPATA9, SPECC1L, SPEF2, SPINK2, SPINT1, SPINT2, SPPL2A, SPRR1A, SPRY2, SPRY3, SPTA1, SPTAN1, SPTB, SPTBN1, SRC, SRI, SSPN, SSTR1, SSTR2, SSTR3, SSTR4, SSTR5,
SSX2IP, ST14, ST6GAL1, ST6GALNAC4, ST8SIA1, ST8SIA2, ST8SIA4, STAB1, STAMBPL1, STAP2, STARD4, STBD1, STEAP1, STEAP2, STIM1, STIM2, STOM, STOML1, STOML2, STOML3, STON1, STON2, STRN, STT3A, STUM,
STX12, STX1A, STX1B, STX2, STX3, STX4, STX6, STX8, STXBP1, STXBP2, STXBP5, STYK1, SULF1, SUSD6, SVIL, SWAP70, SYMPK, SYNE2, SYNGR3, SYNGR4, SYNJ2, SYNPO, SYNPR, SYNRG, SYPL1,
SYPL2, SYT1, SYT14, SYT16, SYT2, SYT3, SYT5, TAB2, TACR1, TACR2, TAP1, TAPBPL, TAS1R1, TAS1R2, TAS2R1, TAS2R4, TAS2R5, TAS2R7, TAS2R8, TAS2R9, TBC1D3, TBC1D3F, TBXA2R, TCIRG1, TCL1A,
TEC, TEK, TENM1, TENM3, TES, TFPI2, TGFA, TGFBR1, TGFBR2, TGFBR3, TGM2, TGOLN2, THBD, THEM4, THOP1, THSD1, THY1, TIAM1, TJAP1, TJP1, TJP3, TLCD3A, TLN2, TLR1, TLR10,
TLR2, TLR3, TLR4, TLR6, TLR7, TLR8, TM4SF1, TM4SF4, TM4SF5, TM7SF3, TM9SF1, TM9SF3, TMC2, TMED1, TMED10, TMEFF1, TMEM115, TMEM33, TMEM47, TMEM50A, TMEM67, TMEM8B, TMPRSS11D, TMPRSS2, TMPRSS3,
TMPRSS4, TMPRSS6, TMPRSS9, TMX1, TNF, TNFRSF10B, TNFRSF10C, TNFRSF10D, TNFRSF11A, TNFRSF12A, TNFRSF13B, TNFRSF13C, TNFRSF14, TNFRSF17, TNFRSF18, TNFRSF19, TNFRSF1A, TNFRSF21, TNFRSF25, TNFRSF8, TNFRSF9, TNFSF11, TNFSF12, TNFSF12-TNFSF13, TNFSF13,
TNFSF13B, TNFSF14, TNFSF4, TNFSF8, TNFSF9, TNMD, TNS1, TOLLIP, TPBG, TPGS1, TPM3, TPO, TPP2, TPR, TPSG1, TPTE, TRADD, TRAF3, TRAPPC4, TRAT1, TREH, TREM2, TREML1, TRHR, TRIM21,
TRIP6, TRO, TRPA1, TRPC1, TRPC3, TRPC4, TRPC5, TRPM1, TRPM2, TRPM3, TRPM5, TRPM6, TRPM7, TRPV1, TRPV2, TRPV3, TRPV4, TSC2, TSHR, TSPAN6, TSPAN7, TSPAN9, TTYH2, TUB, TULP3,
TXLNB, TXNDC5, TYRO3, TYROBP, UBIAD1, UBXN11, ULBP3, UMOD, UMODL1, UNC119, UNC5A, UNC5B, UPK1A, UPK1B, UPK3A, UPK3B, UTP4, UTRN, UTS2, UTS2R, VAMP1, VAMP2, VAMP3, VAMP5, VANGL2,
VAPA, VAPB, VASN, VASP, VAV1, VCAM1, VCL, VDAC1, VEZT, VIL1, VIPR1, VLDLR, VNN2, VNN3P, VPREB1, VPREB3, VPS11, VPS13B, VPS35, VPS37C, VPS41, VSIG10, VSIG2, VSIG4, VSIR,
VSNL1, VTCN1, WASF1, WBP1, WHRN, XIRP1, XK, XPNPEP2, XPR1, YAP1, YES1, ZAN, ZAP70, ZG16, ZKSCAN8P1, ZNRF1, ZNRF2, ZP3, ZYX
